microRNA set: SREBF1
Species: Homo sapiens
Database: miEAA, TransmiR Transcription factors precursor

microRNAs (79):
hsa-mir-10396a, hsa-mir-103a-1, hsa-mir-103a-2, hsa-mir-107, hsa-mir-1180, hsa-mir-12136, hsa-mir-1255b-2, hsa-mir-1290, hsa-mir-1469, hsa-mir-185, hsa-mir-1908, hsa-mir-1914, hsa-mir-21, hsa-mir-2355, hsa-mir-30b, hsa-mir-30d, hsa-mir-3158-1, hsa-mir-3162, hsa-mir-3165, hsa-mir-3188, hsa-mir-3193, hsa-mir-320a, hsa-mir-324, hsa-mir-339, hsa-mir-33a,
hsa-mir-33b, hsa-mir-3615, hsa-mir-3646, hsa-mir-3648-2, hsa-mir-3651, hsa-mir-3654, hsa-mir-3926-1, hsa-mir-3940, hsa-mir-4326, hsa-mir-4438, hsa-mir-4479, hsa-mir-4485, hsa-mir-4517, hsa-mir-4644, hsa-mir-4651, hsa-mir-4653, hsa-mir-4659a, hsa-mir-4695, hsa-mir-4706, hsa-mir-4729, hsa-mir-4748, hsa-mir-4749, hsa-mir-4750, hsa-mir-4777, hsa-mir-4804,
hsa-mir-5004, hsa-mir-5088, hsa-mir-5187, hsa-mir-548s, hsa-mir-609, hsa-mir-613, hsa-mir-635, hsa-mir-636, hsa-mir-638, hsa-mir-640, hsa-mir-647, hsa-mir-6529, hsa-mir-663a, hsa-mir-6751, hsa-mir-6754, hsa-mir-6755, hsa-mir-6759, hsa-mir-6766, hsa-mir-6777, hsa-mir-6791, hsa-mir-6793, hsa-mir-6801, hsa-mir-6824, hsa-mir-6886, hsa-mir-7-3,
hsa-mir-761, hsa-mir-7845, hsa-mir-8055, hsa-mir-92b
